Organism: Homo sapiens
Source: Enrichr library PFOCR Pathways 2023
Set type: genes read from a pathway figure of a published paper
Resource: https://pfocr.wikipathways.org/

Genes (11):
- RALGDS (ral guanine nucleotide dissociation stimulator)
- ATRX (ATRX chromatin remodeler)
- NPAS1 (neuronal PAS domain protein 1)
- HSPA1A (heat shock protein family A (Hsp70) member 1A)
- ZNF74 (zinc finger protein 74)
- EXO5 (exonuclease 5)
- NBPF3 (NBPF member 3)
- NFE2 (nuclear factor, erythroid 2)
- FOXJ1 (forkhead box J1)
- RAD52 (RAD52 DNA repair protein)
- HSPA1B (heat shock protein family A (Hsp70) member 1B)

Gene set: PMC6779808 F6
Study: PMC6779808
